Compound: IN1152
Species: Homo sapiens
Database: DSigDB
Evidence: PubChem bioassay activity

Targets (7):
- CASP6 (caspase 6): AC50_uM 1.2 uM
- ERAP1 (endoplasmic reticulum aminopeptidase 1)
- FGF22 (fibroblast growth factor 22): AbsAC1_uM 11.89 uM
- NR0B1 (nuclear receptor subfamily 0 group B member 1)
- NSD2 (nuclear receptor binding SET domain protein 2)
- PSIP1 (PC4 and SRSF1 interacting protein 1)
- TRA (T cell receptor alpha locus)
